Transcription factor: CHCHD3 (coiled-coil-helix-coiled-coil-helix domain containing 3)
Species: Homo sapiens
Database: ChEA3 tissue library, other lower GI
Content: genes co-expressed with the factor in samples of this tissue

Co-expressed genes (300):
SNRNP40, PSMA5, HCCS, ATP5MC3, SNX12, CLNS1A, NDUFB5, HCG4P5, TMX2, TMEM230, PGAM1, OLA1, VDAC2, AK2, PSMC2, ATP5PB, PRDX3, POLR3C, POLR2C, RHOA, UTP14A, COQ5, COPS7A, TXNDC12, ACAT1,
SHMT2, MRPL10, CIAO2A, ACAA2, COPZ1, KARS1, MRPS22, TAF9, SNURF, TIMMDC1, ETFA, SLC39A9, SDHB, MAD2L1BP, STARD3NL, MTCH2, RAN, CHMP5, LXN, SRPRB, PARP3, GNG10, UCHL1, SLC25A3, PRKAG1,
PGD, ALDOC, NDUFS4, IDH3B, BZW2, UBE2L6, GSTM4, CHD1L, PDE6D, RNF114, RPA2, NRBF2, CISD1, FARS2, TOMM34, BATF2, TIPE2, ATP5F1B, AC006538.4, COPS3, ABHD4, UBE2F, POLR1D, ST6GALNAC4, EIF3H,
LTAP1, MOCS2, BRK1, CIAPIN1, IFT52, SCG5, RIDA, FUNDC2, RP11-1113L8.6, CYCS, USB1, CDC123, SAT2, GOSR2, PLGRKT, NGDN, YARS1, SLC25A20, APMAP, GMPR2, MPP1, UQCRFS1, RPP25L, ABHD8, TAX1BP3,
CHCHD4, PCMT1, GRHPR, PPIL1, NECAP2, TMEM14C, DPAGT1, HSPB2, APEX1, TIMM23, GSS, HIKESHI, RAB32, NDUFS2, MDH2, FUOM, F12, PNPLA4, CD40, ATP6V0D1, FH, TAF7, SERPINB6, EPDR1, RP11-114H7.1,
UNG, LSM6, SLC25A5, ZHX2, ALKBH3, RHCG, ZC4H2, SMIM3, NLE1, AC009133.22, DAMA-236L13.20, MRPL45, MRPL13, MTHFD2, RNF5, SLC25A26, DOLPP1, EMX1, GSDME, CUTC, TMEM14A, VDAC1, PSMA2, DNAJC12, SLC66A1,
ACOT7, RDH11, PDZD11, FBL, PPIF, DUX4L26, BAK1, TOMM40L, BTD, NFYC, NR1H3, RP11-79P5.10, GHITM, DPH5, ETV7, DTD1, SAE1, COPS8, GPATCH3, SIRT4, HPDL, RP11-496I2.5, MYL3, CDKN2C, EIF3D,
EMC7, RPL32, C1QBP, TMEM126B, DPM1, GOLGA7, RP11-548K23.11, SMIM11B, MTRNR2L2, CTC-281F24.2, ANKRD1, GLOD4, PRPS1, CCT8, AAR2, PDHB, KBTBD4, LA16C-60H5.7, CMC4, TMEM69, RP11-474G23.1, VTI1B, PTDSS1, TIMM10B, PPIC,
MTX2, EIF3F, DNASE1L1, NDRG3, TMEM126A, KLK6, XXBAC-BPG248L24.12, TRAFD1, MRPL15, LMAN2L, BABAM1, SLC29A3, CCT4, PMF1-BGLAP, ISCA1, ABT1, SCAMP3, CNBP, CTSC, COQ10B, SMYD5, ALG1, RPL37A, RP11-417N10.5, PEX19,
FAM50B, TM2D2, RPL5, UQCRC2, MRPS27, RPLP1, NDUFA10, NOB1, CTU2, CXorf65, TXNRD1, ALAS1, HSD3B7, BCL7B, YAE1, SUCLG1, EIF4EBP1, DNAJC11, AP1S1, RNF4, TRIAP1, RP11-321E2.10, MLF2, SLC38A8, CGREF1,
PLPBP, AC090094.1, PSMA1, DELE1, NOAZFP, RAB5C, DPH2, PEX11B, AARS1, PMP22, TMEM183A, RTCB, WNT10A, SDF2, CDIP1, RPL6P27, MAPKAP1, MAGEH1, PRMT5, THOC3, CCNB1IP1, SLC3A2, TBC1D31, NCBP2AS2, DNAJA2,
ARMCX6, DAP3, CLP1, CSTA, GNAT2, NHEJ1, CAMLG, UMPS, MANBAL, PET117, DUSP12, PDLIM2, IMMT, SIRAL1, RAD23A, VIPAS39, EIF4A1P9, PXDC1, RAB33A, COX10, LRR1, UQCC4, RPL7P13, ALDH9A1, PSMG1
